# Psychomotor Retardation, Epilepsy, and Craniofacial Dysmorphism

Organism: Homo sapiens
Source: Rat Genome Database disease ontology annotations
Evidence codes: IAGP association of genotype and phenotype

Genes annotated directly (1):
- SNIP1 (Smad nuclear interacting protein 1): IAGP from OMIM; IAGP from ClinVar PMID:22279524; IAGP from ClinVar PMID:25741868; 1 more

Identifier: DOID:9006612
Synonyms: NEDHCS; neurodevelopmental disorder with hypotonia, craniofacial abnormalities, and seizures; PMRED; SNIP1-RELATED CONDITION
Parent terms: is a epilepsy; is a Psychomotor Disorders; is a Craniofacial Abnormalities
